Gene set: Human rhinovirus A29 3D
Species: Homo sapiens
Database: Enrichr library Virus-Host PPI P-HIPSTer 2020
Set type: human proteins that interact, or are predicted to interact, with a virus or viral protein
Resource: http://phipster.org/

Genes (13):
GRB2 STAT3 APP YWHAE CDK2 TERF2 CUL1 SPTAN1 CUL3 TP53 UBC NPM1 YWHAZ
